Kinase: MYO3A (myosin IIIA)
Organism: Homo sapiens
Source: KEA3, The Kinase Library library
Content: substrates predicted from peptide-array kinase motifs

Predicted substrates (835):
AAK1, AATF, ABCC4, ABCF2, ABI1, ABI2, ACIN1, ACTA1, ACTA2, ACTB, ACTC1, ACTG1, ACTG2, ACTN1, ACTN2, ACTN3, ACTN4, ADAM10, ADCY2, ADD1, ADGRE5, AFAP1, AFAP1L1, AFDN, AFF1,
AGMO, AGPS, AGTR1, AHNAK, AHR, AIP, AKAP1, AKAP12, AKAP5, AKAP6, AKAP7, ALDOB, ALYREF, AMER1, AMOT, AMOTL2, ANAPC1, ANKHD1, ANKS4B, ANXA1, AP2B1, APC, APLP2, APTX, ARAP3,
AREL1, ARHGAP11A, ARHGAP17, ARHGAP18, ARHGAP21, ARHGAP25, ARHGAP32, ARHGAP35, ARHGAP45, ARHGEF26, ARHGEF40, ARMC1, ARVCF, ASAP1, ASIC2, ASPSCR1, ASXL2, ATF2, ATF6, ATG4B, ATP7A, ATP8B1, ATP8B2, AURKB, BAIAP2,
BAIAP2L1, BANK1, BAX, BCAR3, BCCIP, BCLAF1, BIN1, BIVM-ERCC5, BLM, BORA, BRAF, BRD2, BRD8, BTK, BUD13, CACNA1B, CAPN1, CAPZB, CARD9, CARHSP1, CARMIL1, CASKIN1, CASKIN2, CASP3, CASR,
CASS4, CAVIN2, CBX3, CCDC124, CCDC6, CCDC8, CCDC85C, CCDC88A, CCN1, CCNY, CCT3, CD226, CD28, CD36, CD5, CD7, CD99L2, CDC23, CDC42EP1, CDCA3, CDK1, CDK11A, CDK11B, CDK12, CDK16,
CDK17, CDK5, CDK5R1, CDKL5, CDKN1A, CENPQ, CEP135, CFAP410, CFL1, CGN, CHCHD3, CHD1L, CHEK2, CHP1, CLASP1, CLCN1, CLDN18, CLINT1, CLK1, CLK4, CLTC, CNN1, CNOT12, COBLL1, COIL,
COL17A1, COPS5, CORO1A, CREBBP, CRIM1, CSNK1D, CSNK2B, CTNNB1, CTNND1, CTPS1, CTTN, CYBA, CYBRD1, CYFIP1, CYP2E1, CYTH1, CYTH2, CYTH3, CYTIP, DAPK3, DAPP1, DBF4, DCAF1, DCBLD1, DCBLD2,
DCP1A, DDX17, DDX27, DDX5, DENND1A, DENND1B, DENND2C, DGKG, DIAPH2, DIP2A, DIP2B, DIP2C, DKC1, DLG5, DMAP1, DNAJB1, DNAJC6, DOCK10, DOCK7, DOT1L, DRD2, DSP, DTL, DVL3, DYNC1H1,
E2F6, EAPP, ECE1, ECT2, EDF1, EEF2K, EFCAB14, EGFR, EHD2, EHD4, EIF2AK2, EIF2AK4, EIF2S2, EIF4E, ELF1, ELFN1, ELMO2, EMC2, ENAH, ENTR1, EPB41L3, EPB41L4B, EPHA2, EPS8, EPS8L1,
EPS8L2, ERBB2, ERBB4, ERBIN, ERCC5, ERCC6L, ESF1, ESYT1, EVA1B, EVI2A, EXOC1, EZR, F11R, FAM111B, FAM117B, FAM171B, FAM76B, FCER1G, FCGR2A, FEN1, FGD3, FGF2, FGG, FHDC1, FHL1,
FHOD1, FLII, FMNL2, FMNL3, FMOD, FNBP1, FOXG1, FRAS1, FRK, FRMD4B, FRYL, FSCN1, FTSJ1, FXYD1, FYB1, FZD6, GABBR1, GARRE1, GART, GCN1, GCSAML, GDI2, GEMIN8, GIMAP1-GIMAP5, GIPC1,
GIPC3, GIT2, GMIP, GMNN, GMPR2, GMPS, GNMT, GPATCH11, GPATCH2L, GPI, GPM6A, GPR37, GPRC5B, GPRC5C, GRIA1, GRK5, GRK6, GSDME, GTF3C2, H1-2, H2BC10, H2BC12, H2BC12L, H2BC13, H2BC14,
H2BC15, H2BC18, H2BC21, H2BC4, H2BC5, H2BC6, H2BC7, H2BC8, H2BC9, HABP4, HASPIN, HAUS8, HCN2, HDAC5, HECTD1, HERC2, HEXIM1, HIVEP1, HNRNPA1, HNRNPA1L2, HNRNPA2B1, HNRNPA3, HNRNPF, HNRNPL, HPSE,
HRAS, HRH1, HSP90AA1, HSP90AB1, HSP90B1, HSPB8, HUWE1, HYCC2, IDH1, IDH2, IFI16, IFRD1, IL2RA, ILF3, ILK, IMMT, INF2, ING5, INSR, IQGAP1, IRS2, IRS4, ITGB4, JARID2, JUN,
JUNB, JUND, JUP, KANK2, KCNA5, KCND3, KCNJ12, KCNJ4, KCNJ8, KCNK9, KCNN4, KCNQ1, KCNQ2, KCNQ3, KDM1A, KHDRBS1, KIAA0930, KIAA1549L, KIAA1671, KIF13A, KIF14, KIF3A, KIFC1, KLF10, KMT2B,
KRAS, KRIT1, KRT18, KSR1, KTN1, LARP1, LDB3, LETM1, LIG3, LIMK2, LIMS1, LIN9, LIX1L, LMNA, LPAR1, LPP, LRCH1, LRCH2, LRRC8D, LRRFIP1, LRRK2, LTB4R, LUZP1, MAD1L1, MADD,
MAP3K11, MAP3K21, MAP3K3, MAP3K5, MAP3K7, MAP4K1, MAP4K2, MAP4K3, MAP7D1, MAP7D3, MAPK1, MAPK14, MAPK3, MARCKS, MARCKSL1, MB, MBNL1, MBNL2, MBP, MC1R, MCTP2, MCTS1, MED29, MEPCE, METAP2,
MICAL1, MICALL1, MICALL2, MINK1, MIS18BP1, MKI67, MMP14, MNAT1, MOB1A, MOB1B, MOB3A, MORC3, MPHOSPH6, MPHOSPH8, MSH6, MSL3, MSL3B, MSN, MSX2, MTCL2, MTMR10, MTSS1, MTSS2, MUC1, MYBPC1,
MYBPC2, MYH1, MYH13, MYH2, MYH3, MYH4, MYH6, MYH7, MYH8, MYH9, MYL9, MYO10, MYO1G, MYO3A, MYO9B, MYOD1, NAP1L4, NAV1, NAV2, NBR1, NCAPG, NCAPH, NCAPH2, NCF4, NDRG1,
NEDD1, NEO1, NES, NF2, NFKB2, NHERF1, NHSL1, NHSL3, NIFK, NIPBL, NLGN4X, NOLC1, NONO, NOP2, NOP56, NOSIP, NOX5, NOXO1, NPM1, NPR1, NRAS, NRF1, NSD2, NUCKS1, NUFIP2,
NUMA1, NUMB, NUMBL, NUP133, NUP153, NUP35, NUP93, OBI1, ORAI1, OSBPL1A, OTUD4, OTUD7B, P4HB, PA2G4, PACSIN2, PAK2, PAK4, PAK6, PALM2AKAP2, PALS2, PAPSS2, PARD6B, PARP4, PARVA, PARVB,
PATJ, PATZ1, PCM1, PDCD10, PDCD11, PDE3A, PDE4DIP, PDGFRA, PDLIM1, PDLIM5, PEAR1, PELI1, PFKFB2, PGK1, PGK2, PGM1, PHACTR4, PHF14, PHIP, PHLDB2, PHLPP1, PI4KA, PINK1, PIP4K2A, PKP1,
PKP2, PKP3, PLA2G4A, PLD1, PLD2, PLEC, PLEKHA5, PLEKHA7, PLEKHG1, PLEKHH1, PLEKHO1, PLK4, PNP, POF1B, POLR1G, POM121C, PPFIBP1, PPFIBP2, PPIP5K2, PPM1H, PPP1R13L, PPP2R5C, PPP2R5D, PRAG1, PRAM1,
PRICKLE1, PRKCA, PRKCD, PRKCQ, PRKDC, PRM2, PRP4K, PRPF31, PRPF40A, PRR15, PRR5L, PRRC2C, PSEN1, PTBP1, PTDSS1, PTGDR2, PTMA, PTP4A1, PTP4A2, PTPN18, PTPN3, PTPN6, PTPRD, PTPRF, PUM1,
PUM2, PYM1, RAB11FIP1, RAB23, RAB3A, RAB3B, RAB3C, RAB3D, RAB3GAP1, RAB44, RAB7A, RAB8A, RAB8B, RABGEF1, RACGAP1, RACK1, RAF1, RAI14, RAP1GAP, RAPH1, RASA1, RASAL3, RASGEF1A, RASGRP1, RASGRP3,
RASSF8, RB1, RBM25, RCC2, RDX, REEP3, RELA, REPS1, RET, RFX7, RIC3, RICTOR, RIF1, RIGI, RING1, RNF169, RNF213, RNPS1, RPL3, RPL4, RPL5, RPL7, RPP38, RPS14, RPS3A,
RPS6KC1, RRAS, RRP15, RRP1B, S1PR1, SAC3D1, SACK1B, SACK1F, SACK1H, SAFB, SAMD14, SATB1, SBNO1, SCAF1, SCAMP4, SCML2, SCN1A, SCNM1, SCYL1, SEC16A, SEC62, SELENBP1, SETD2, SH2D4B, SH3PXD2A,
SH3RF2, SHC1, SHOC2, SKP2, SLC12A2, SLC12A5, SLC1A3, SLC20A2, SLC25A3, SLC30A1, SLC39A10, SLC44A2, SLC45A4, SLC4A1, SLC6A3, SLC6A4, SLK, SLU7, SMAP1, SMCR8, SMN1, SMN2, SNAPIN, SNRK, SOCS6,
SORBS2, SPCS2, SPTAN1, SPTBN1, SQSTM1, SRCAP, SRI, SRRM2, SRSF2, SRSF4, SRSF7, SSH2, STK10, STK11, STK24, STK26, STK3, STK38, STK38L, STK4, STON2, STOX1, STRN, STRN3, STX4,
STYX, SUPT16H, SYDE1, SYK, SYNE4, SYNJ2, SYNM, SYT6, TACC2, TAMALIN, TAOK1, TAOK2, TARS1, TBC1D3, TBC1D4, TBC1D5, TCF3, TCOF1, TERF2, THRAP3, TIAM2, TICRR, TIRAP, TJAP1, TJP1,
TLN1, TLN2, TLX3, TMEM169, TMEM245, TMEM38A, TMPO, TMUB1, TNIK, TNKS, TNNI3, TNS1, TNS2, TNS3, TOR1AIP1, TOR4A, TP53, TP53BP2, TP63, TPD52L2, TRA2B, TRIO, TRIOBP, TRIP12, TRMO,
TRPA1, TRPC1, TRPM7, TRPM8, TRPV4, TRPV6, TSN, TTC7A, TTF1, TTI2, TTN, TUBA1A, TUBA1B, TUBA1C, TUBA3C, TUBA3D, TUBA3E, TUT7, UBA6, UBASH3B, UBE2E1, UFD1, USP15, USP32, USP43,
USP6, UTP15, UTP25, VCL, VDAC1, VDAC2, VDAC3, VDR, VHL, VIM, VPS37B, VRK1, VRK2, VRK3, WASHC2A, WASHC2C, WDR11, WDR20, WDR44, WIPF2, WWC3, YBX3, YIF1A, YTHDC1, ZAP70,
ZBTB48, ZC3HC1, ZCCHC17, ZDHHC18, ZDHHC8, ZFYVE26, ZMYM3, ZNF318, ZNF608, ZNF687
